Organism: Canis lupus familiaris
Source: Gene Ontology annotations
Aspect: molecular function
Evidence codes: IEA electronic annotation

Genes annotated directly (1):
- TGFBR3: enables, IEA

GO term: transforming growth factor beta receptor activity, type III
Combining with transforming growth factor beta to initiate a change in cell activity; facilitates ligand binding to type I and type II TGF-beta receptors.
Identifier: GO:0070123
Synonyms: type III TGF-beta receptor activity; type III TGFbeta receptor activity; type III transforming growth factor beta receptor activity
Parent terms: is a transforming growth factor beta receptor activity
